aggrephagy
Aspergillus nidulans FGSC A4, Gene Ontology annotations

The selective degradation of protein aggregates by macroautophagy.

Identifier: GO:0035973
Parent terms: is a macroautophagy
Aspect: biological process
Evidence codes: IBA biological aspect of ancestor; IEA electronic annotation

Genes annotated directly (3):
- ANIA_02278 (putative RSC complex subunit (Sth1)): involved in, IEA
- atg4: involved in, IBA
- atg5: involved in, IBA
